Organism: Xenopus tropicalis
Source: Gene Ontology annotations
Aspect: biological process
Evidence codes: ISS sequence or structural similarity

Genes annotated directly (2):
- tbx1 (T-box 1): acts upstream of or within, ISS
- ripply3 (ripply transcriptional repressor 3): acts upstream of or within, ISS

Further genes annotated to more specific terms (1):
- sox9 (SRY-box 9)

GO term: ectodermal placode formation
The developmental process in which an ectodermal placode forms. An ectodermal placode is a thickening of the ectoderm that is the primordium of many structures derived from the ectoderm.
Identifier: GO:0060788
Parent terms: is a anatomical structure formation involved in morphogenesis; part of ectodermal placode morphogenesis
Child terms with annotated genes: otic placode formation (1)
